Organism: Homo sapiens
Source: miEAA, GO Annotations mature

microRNAs (1):
hsa-miR-17-5p

microRNA set: positive regulation of connective tissue replacement involved in inflammatory response wound healing (GO:1904598)
